# nucleoside salvage

Organism: Macaca mulatta
Source: Gene Ontology annotations
Aspect: biological process
Evidence codes: IEA electronic annotation

Any process which produces a nucleotide, a nucleobase linked to either beta-D-ribofuranose (ribonucleoside) or 2-deoxy-beta-D-ribofuranose (a deoxyribonucleotide), from derivatives of it without de novo synthesis.

Genes annotated directly (3):
- DCTD (dCMP deaminase): involved in, IEA
- DNPH1 (2'-deoxynucleoside 5'-phosphate N-hydrolase 1): involved in, IEA
- QNG1 (Q-nucleotide N-glycosylase 1): involved in, IEA

Further genes annotated to more specific terms (3):
ADK HPRT1 PRTFDC1

Identifier: GO:0043174
Parent terms: is a nucleoside biosynthetic process; is a metabolic compound salvage
Child terms with annotated genes: purine ribonucleoside salvage (3)
